Organism: Homo sapiens
Source: Harmonizome dataset PFOCR Pathway Figure Associations 2024
Set type: pathway
Association: protein-pathway associations extracted from figures in published literature
Measurement: association by literature curation

Genes (10):
- RASGRP1 (RAS guanyl releasing protein 1)
- PRKCA (protein kinase C alpha)
- RASGRP2 (RAS guanyl releasing protein 2)
- PLCG1 (phospholipase C gamma 1)
- PLCG2 (phospholipase C gamma 2)
- PRKCB (protein kinase C beta)
- PLCE1 (phospholipase C epsilon 1)
- RASGRP3 (RAS guanyl releasing protein 3)
- PRKCG (protein kinase C gamma)
- RASGRP4 (RAS guanyl releasing protein 4)

Gene set: PMC10896898__F4
Mixed and gene only representations of the original KEGG pathway (Pathway Figure Optical Character Recognition, )
Study: PMC10896898
Link: https://pfocr.wikipathways.org/figures/PMC10896898__F4.html
